4-aminophenol BOSS
Homo sapiens, Enrichr library DSigDB

Set type: genes related to a drug: targets, kinase assay hits, perturbation signatures and literature links
Resource: http://tanlab.ucdenver.edu/DSigDB/DSigDBv1.0/

Genes (26):
- AHR (aryl hydrocarbon receptor)
- AR (androgen receptor)
- CYLD (CYLD lysine 63 deubiquitinase)
- CYP19A1 (cytochrome P450 family 19 subfamily A member 1)
- CYP2C8 (cytochrome P450 family 2 subfamily C member 8)
- GLS (glutaminase)
- GSTO1 (glutathione S-transferase omega 1)
- HSD17B10 (hydroxysteroid 17-beta dehydrogenase 10)
- HSPB1 (heat shock protein family B (small) member 1)
- MAPT (microtubule associated protein tau)
- NFE2L2 (NFE2 like bZIP transcription factor 2)
- NR1H4 (nuclear receptor subfamily 1 group H member 4)
- NR3C1 (nuclear receptor subfamily 3 group C member 1)
- PADI4 (peptidyl arginine deiminase 4)
- PLA2G7 (phospholipase A2 group VII)
- POLI (DNA polymerase iota)
- POLK (DNA polymerase kappa)
- PPARG (peroxisome proliferator activated receptor gamma)
- PPME1 (protein phosphatase methylesterase 1)
- PPP5C (protein phosphatase 5 catalytic subunit)
- SERPING1 (serpin family G member 1)
- SMAD3 (SMAD family member 3)
- TDP1 (tyrosyl-DNA phosphodiesterase 1)
- TNF (tumor necrosis factor)
- TYR (tyrosinase)
- VDR (vitamin D receptor)
